microRNA set: metanephric mesenchymal cell proliferation involved in metanephros development (GO:0072136)
Species: Rattus norvegicus
Database: miEAA, GO Annotations indirect mature

microRNAs (1):
- rno-miR-30b-5p
